GO term: uridine catabolic process
Species: Sus scrofa
Database: Gene Ontology annotations
Description: The chemical reactions and pathways resulting in the breakdown of uridine, uracil riboside, a ribonucleoside very widely distributed but occurring almost entirely as phosphoric esters in ribonucleotides and ribonucleic acids.
Identifier: GO:0006218
Synonyms: uridine breakdown; uridine catabolism; uridine degradation
Parent terms: is a uridine metabolic process; is a pyrimidine ribonucleoside catabolic process
Aspect: biological process
Evidence codes: IBA biological aspect of ancestor; IEA electronic annotation

Genes annotated directly (2):
- UPP2 (uridine phosphorylase 2): involved in, IBA; IEA
- UPP1 (uridine phosphorylase 1): involved in, IBA
